negative regulation of apoptotic process involved in outflow tract morphogenesis
Mus musculus, Gene Ontology annotations

Any process that stops, prevents or reduces the frequency, rate or extent of apoptotic process involved in outflow tract morphogenesis.

Identifier: GO:1902257
Synonyms: down regulation of apoptotic process involved in outflow tract morphogenesis; down-regulation of apoptotic process involved in outflow tract morphogenesis; downregulation of apoptotic process involved in outflow tract morphogenesis
Parent terms: is a regulation of apoptotic process involved in outflow tract morphogenesis; is a negative regulation of apoptotic process involved in morphogenesis
Regulates: negatively regulates apoptotic process involved in outflow tract morphogenesis
Aspect: biological process
Evidence codes: IGI genetic interaction

Genes annotated directly (2):
- Foxc2 (forkhead box C2): acts upstream of or within, IGI with Foxc1 (negatively regulates apoptotic process involved in outflow tract morphogenesis) PMID:16839542
- Foxc1 (forkhead box C1): acts upstream of or within, IGI with Foxc2 (negatively regulates apoptotic process involved in outflow tract morphogenesis) PMID:16839542
